P450-containing electron transport chain
Candida parapsilosis CDC317, Gene Ontology annotations

A electron transport chain in which one or more electron carriers operate to transfer electrons from donors to a cytochrome P450 protein or domain. Electron carriers operating in this chain include FAD-containing flavoproteins or domains, FMN domains, ferredoxins and cytochrome b5. The reduced cytochrome P450 functions as the terminal oxidase and participates in a wide range of biochemical pathways.

Identifier: GO:0140647
Parent terms: is a electron transport chain
Aspect: biological process
Evidence codes: IEA electronic annotation

Genes annotated directly (1):
- YAH1 (adrenodoxin): acts upstream of or within, IEA
